type 2 orexin receptor binding
Xenopus tropicalis, Gene Ontology annotations

Binding to a type 2 orexin receptor.

Identifier: GO:0031772
Synonyms: OX2 orexin receptor binding; type 2 hypocretin receptor binding
Parent terms: is a orexin receptor binding
Aspect: molecular function
Evidence codes: IBA biological aspect of ancestor

Genes annotated directly (1):
- hcrt (hypocretin (orexin) neuropeptide precursor): enables, IBA
